neuron projection terminus
Homo sapiens, Gene Ontology annotations

The specialized, terminal region of a neuron projection such as an axon or a dendrite.

Identifier: GO:0044306
Synonyms: neuron projection terminal; neuron terminal specialization
Parent terms: is a cellular anatomical structure; part of neuron projection
Child terms with annotated genes: axon terminus (114)
Aspect: cellular component
Evidence codes: IBA biological aspect of ancestor; IDA direct assay; IEA electronic annotation; ISS sequence or structural similarity; TAS traceable author statement

Genes annotated directly (8):
- GCH1 (GTP cyclohydrolase 1): located in, TAS (part of dopaminergic neuron) PMID:23457032
- MACO1 (macoilin 1): located in, IEA; ISS PMID:15255972
- PIP4K2A (phosphatidylinositol-5-phosphate 4-kinase type 2 alpha): is active in, IEA
- PTPN9 (protein tyrosine phosphatase non-receptor type 9): located in, IDA PMID:27655914; IEA
- SCRG1 (stimulator of chondrogenesis 1): is active in, IBA | located in, IEA
- SLC32A1 (solute carrier family 32 member 1): is active in, IBA | located in, IDA PMID:12115694; IEA
- VAMP2 (vesicle associated membrane protein 2): located in, ISS (part of hippocampal mossy fiber)
- VTI1A (vesicle transport through interaction with t-SNAREs 1A): located in, ISS (part of hippocampal mossy fiber)

Genes annotated directly: located in, IEA (9):
- ATCAY (ATCAY kinesin light chain interacting caytaxin)
- BAIAP2 (BAR/IMD domain containing adaptor protein 2)
- BSN (bassoon presynaptic cytomatrix protein)
- BTBD8 (BTB domain containing 8)
- GAD1 (glutamate decarboxylase 1)
- MOB2 (MOB kinase activator 2)
- SLC1A2 (solute carrier family 1 member 2)
- SYP (synaptophysin)
- SYT1 (synaptotagmin 1)

Genes annotated directly: located in, ISS; IEA (4):
MME, FLRT1, DMD, DLG4

Further genes annotated to more specific terms (111):
AP3D1 OPRD1 SYNJ1 MPP4 SCN9A PRKCG SEPTIN6 SLC17A8 CNGB1 ITGA2 KCNC1 SCGN ACTG1 HCN1 PRSS12 KCNC4 SLC18A2 CALM3 DRD2 CHRM1 AAK1 PENK LRRK2 PRNP SNCG
GRIN1 NTSR1 KCNC2 CRHR2 ACTB KCNAB2 TANC1 PRKCB KCNA6 OXT CPLX4 PTPRN UNC13B ADRA2A CALM2 ADORA1 NTS CALB1 SLC8A1 GOT1 CPLX2 AP1S1 SLC1A1 IGSF3 NPY
NAPB CABP4 ROR1 CPLX3 GRIK3 NMU UCN ITSN1 CASR PRRT2 USH2A KCNA2 CALM1 PACSIN1 TSPOAP1 ELK1 TACR3 TNN SLC6A3 TBC1D24 SLC8A2 CPLX1 SLC18A3 BIN1 RAB5A
UCN3 GPER1 OPRK1 SLC4A8 KCNA1 CRHBP GHRH GNRH1 SLC4A10 FLRT3 NOS1 NTRK2 SLC18A1 NPFF SLC8A3 TPBG BLOC1S6 UNC13C PRKN KCNK2 SNCB SNCA NAPA GRIK2 CAD
TPRG1L RAB3A MICAL1 CALB2 SRSF10 KCNC3 OPHN1 FMR1 CDH8 EPHA4 UNC13A
